Organism: Homo sapiens
Source: DisGeNET, all sources
Class: Disease or Syndrome

Score 0.3 or more (3):
KRT1, SLURP1, RHBDF2

Score 0.1 to 0.3 (5):
KRT16, AQP5, KRT14, SNAP29, KLHL24

Score below 0.1, mostly text-mined (5):
- EVPL (envoplakin)
- AREG (amphiregulin)
- RARA (retinoic acid receptor alpha)
- ADAM17 (ADAM metallopeptidase domain 17)
- CYGB (cytoglobin)

Disease: Keratoderma, Palmoplantar, Diffuse
UMLS: C0022584
